microRNA set: establishment or maintenance of monopolar cell polarity
Species: Homo sapiens
Database: miEAA, miRPathDB GO Biological process mature

microRNAs (7):
hsa-miR-133a-3p, hsa-miR-133a-5p, hsa-miR-133b, hsa-miR-185-5p, hsa-miR-200b-3p, hsa-miR-200c-3p, hsa-miR-92a-2-5p
